# cellular response to lipopolysaccharide

Organism: Homo sapiens
Source: Gene Ontology annotations
Aspect: biological process
Evidence codes: IBA biological aspect of ancestor; IDA direct assay; IEA electronic annotation; IEP expression pattern; IGI genetic interaction; IMP mutant phenotype; ISS sequence or structural similarity; NAS non-traceable author statement; TAS traceable author statement

Any process that results in a change in state or activity of a cell (in terms of movement, secretion, enzyme production, gene expression, etc.) as a result of a lipopolysaccharide stimulus; lipopolysaccharide is a major component of the cell wall of gram-negative bacteria.

Genes annotated directly (87):
- CTSG (cathepsin G): involved in, IDA in interaction with taxon 287 PMID:1937776
- CXCL10 (C-X-C motif chemokine ligand 10): acts upstream of or within, IMP PMID:23776175 | involved in, IBA
- CARD17P (caspase recruitment domain family member 17, pseudogene): involved in, IDA PMID:15383541
- MAPK8 (mitogen-activated protein kinase 8): acts upstream of or within, IDA PMID:23776175
- MIR20A (microRNA 20a): involved in, ISS (occurs in macrophage)
- NR1D1 (nuclear receptor subfamily 1 group D member 1): involved in, IMP PMID:18511497
- LILRB2 (leukocyte immunoglobulin like receptor B2): involved in, IMP PMID:14971032
- CASP7 (caspase 7): involved in, IDA PMID:22464733
- MMP3 (matrix metallopeptidase 3): involved in, TAS (occurs in microglial cell) PMID:25049354
- TNIP3 (TNFAIP3 interacting protein 3): involved in, IDA PMID:17088249; IBA
- TICAM2 (TIR domain containing adaptor molecule 2): involved in, IDA PMID:19412184; IMP PMID:22685567
- CACTIN (cactin, spliceosome C complex subunit): involved in, IDA PMID:20829348
- IL6 (interleukin 6): acts upstream of or within, IMP PMID:23776175
- CD14 (CD14 molecule): acts upstream of or within, IDA PMID:12594207 | involved in, IMP PMID:8612135; IBA; IEA
- SERPINE1 (serpin family E member 1): involved in, IMP PMID:19916862
- MIR766 (microRNA 766): involved in, IDA PMID:30769772
- CD200 (CD200 molecule): involved in, IDA (occurs in macrophage) PMID:26670206
- CX3CR1 (C-X3-C motif chemokine receptor 1): involved in, ISS (occurs in microglial cell); IEA
- SHPK (sedoheptulokinase): involved in, IDA PMID:22682222; IBA; IEA
- MIR140 (microRNA 140): involved in, IDA (occurs in monocyte) PMID:30321456
- MIR187 (microRNA 187): involved in, IDA (occurs in monocyte) PMID:23071313
- IL18RAP (interleukin 18 receptor accessory protein): involved in, NAS PMID:37993714
- CXCL6 (C-X-C motif chemokine ligand 6): involved in, IDA PMID:8399143; IBA
- VIM (vimentin): involved in, IMP PMID:27812135
- B2M (beta-2-microglobulin): involved in, IDA (occurs in epithelial cell of amnion) PMID:23144825
- AXL (AXL receptor tyrosine kinase): involved in, IDA PMID:19657094
- CHMP5 (charged multivesicular body protein 5): involved in, IMP PMID:27812135
- MAPK14 (mitogen-activated protein kinase 14): acts upstream of or within, IDA PMID:23776175
- PPM1E (protein phosphatase, Mg2+/Mn2+ dependent 1E): involved in, IMP PMID:27793001
- ZC3H12A (zinc finger CCCH-type containing 12A): involved in, IDA PMID:18178554; IDA PMID:19909337; IDA PMID:22055188; IMP PMID:25861989; 1 more
- IL18R1 (interleukin 18 receptor 1): involved in, NAS PMID:37993714
- ZFP36 (ZFP36 zinc finger CCCH-type): involved in, IMP PMID:14679154; IDA PMID:14766228; IMP PMID:15187101; IEA
- RELA (RELA proto-oncogene, NF-kB subunit): involved in, IMP (occurs in macrophage) PMID:25762865; IBA; IEA
- TRIM41 (tripartite motif containing 41): involved in, IMP PMID:27812135
- TNFAIP3 (TNF alpha induced protein 3): involved in, IDA PMID:19912257; IDA PMID:21127049; IDA PMID:21220427
- IL10 (interleukin 10): involved in, NAS PMID:14971032; IDA (occurs in monocyte) PMID:23071313
- HMGB2 (high mobility group box 2): involved in, IEP PMID:19811285
- TRAF6 (TNF receptor associated factor 6): acts upstream of or within, IDA PMID:23776175
- MMP9 (matrix metallopeptidase 9): involved in, TAS (occurs in microglial cell) PMID:25049354
- NLRP3 (NLR family pyrin domain containing 3): involved in, IMP (occurs in monocyte) PMID:12483741; IDA PMID:28847925; IEA
- CXCL8 (C-X-C motif chemokine ligand 8): involved in, IDA PMID:19912257; IBA
- MIR128-1 (microRNA 128-1): involved in, IMP (occurs in intestinal epithelial cell) PMID:24415783
- WNT5A (Wnt family member 5A): involved in, IEP PMID:18174455
- ANKRD1 (ankyrin repeat domain 1): involved in, IDA PMID:7730328; IEA
- NLRP7 (NLR family pyrin domain containing 7): involved in, IEP (occurs in peripheral blood mononuclear cell; occurs in monocyte) PMID:15817483
- TICAM1 (TIR domain containing adaptor molecule 1): involved in, ISS (occurs in macrophage); IEA
- TNFSF4 (TNF superfamily member 4): involved in, IDA PMID:20844189
- MIR223 (microRNA 223): involved in, IMP (occurs in macrophage) PMID:34637033
- ACOD1 (aconitate decarboxylase 1): involved in, IDA PMID:23609450; IDA PMID:23610393; IDA PMID:35662396
- LY96 (lymphocyte antigen 96): involved in, IBA; IEA
- XBP1 (X-box binding protein 1): involved in, IDA PMID:11460154
- DAB2IP (DAB2 interacting protein): involved in, IDA PMID:19948740; IEA
- NR1H3 (nuclear receptor subfamily 1 group H member 3): involved in, IDA PMID:18511497; IEA
- NOD2 (nucleotide binding oligomerization domain containing 2): involved in, IMP PMID:27812135
- GFI1 (growth factor independent 1 transcriptional repressor): involved in, IEP PMID:20547752
- RHOA (ras homolog family member A): involved in, IDA PMID:19734146
- CASP1 (caspase 1): involved in, IMP PMID:11536016; IDA PMID:22464733
- MIR146A (microRNA 146a): involved in, IDA PMID:16885212; ISS (occurs in microglial cell)
- ADAM9 (ADAM metallopeptidase domain 9): involved in, IMP PMID:22480688
- MIR17 (microRNA 17): involved in, ISS (occurs in macrophage)
- NFKB1 (nuclear factor kappa B subunit 1): acts upstream of or within, IMP PMID:23776175 | involved in, IEA
- HMGB1 (high mobility group box 1): involved in, ISS (occurs in microglial cell); IEA
- TNF (tumor necrosis factor): involved in, IDA PMID:10845916; IEA
- MMP8 (matrix metallopeptidase 8): involved in, IEA; ISS (occurs in microglial cell) PMID:25049354
- TNIP2 (TNFAIP3 interacting protein 2): involved in, ISS; IBA; IEA
- TLR4 (toll like receptor 4): involved in, IDA PMID:11432859; IGI with RNAcentral:URS000026261D_9606 (occurs in monocyte) PMID:30321456; ISS; ISS (occurs in microglial cell)
- MIR21 (microRNA 21): involved in, IMP PMID:19946272; IDA (occurs in endothelial cell of umbilical vein) PMID:29039542
- NUGGC (nuclear GTPase, germinal center associated): involved in, IDA PMID:19734146
- SELENOS (selenoprotein S): involved in, IMP PMID:18675776
- LDOC1 (LDOC1 regulator of NFKB signaling): involved in, IMP PMID:27812135
- UPF1 (UPF1 RNA helicase and ATPase): involved in, TAS PMID:26255671
- NFKBIL1 (NFKB inhibitor like 1): involved in, IDA PMID:20829348
- PLAA (phospholipase A2 activating protein): involved in, IMP PMID:28007986
- IRGM (immunity related GTPase M): involved in, IMP PMID:25891078
- CD68 (CD68 molecule): involved in, ISS (occurs in microglial cell; part of inflammatory response to antigenic stimulus)
- CARD16 (caspase recruitment domain family member 16): involved in, IDA PMID:15383541
- CD180 (CD180 molecule): involved in, IBA; IEA
- BCL10 (BCL10 immune signaling adaptor): involved in, IEP PMID:16831874
- TNFRSF1B (TNF receptor superfamily member 1B): involved in, IMP PMID:22480688
- MYD88 (MYD88 innate immune signal transduction adaptor): involved in, ISS (occurs in cholangiocyte); IEA
- IL18 (interleukin 18): involved in, NAS PMID:37993714; IBA
- BPI (bactericidal permeability increasing protein): involved in, IDA in interaction with taxon 287 PMID:1937776
- FCAR (Fc alpha receptor): involved in, IDA PMID:25339672
- LILRB1 (leukocyte immunoglobulin like receptor B1): involved in, IEP PMID:18094328
- CCR5 (C-C motif chemokine receptor 5): involved in, IEP (occurs in macrophage) PMID:10679098
- LBP (lipopolysaccharide binding protein): acts upstream of or within, IDA PMID:12594207 | involved in, IMP PMID:24120359; IEA
- PYCARD (PYD and CARD domain containing): involved in, IDA PMID:12486103

Genes annotated directly: involved in, IEA (45):
- ABCA1 (ATP binding cassette subfamily A member 1)
- ADAMTS13 (ADAM metallopeptidase with thrombospondin type 1 motif 13)
- AKAP8 (A-kinase anchoring protein 8)
- ARID5A (AT-rich interaction domain 5A)
- ASS1 (argininosuccinate synthase 1)
- CAMP (cathelicidin antimicrobial peptide)
- CAPN2 (calpain 2)
- CDK19 (cyclin dependent kinase 19)
- CEBPB (CCAAT enhancer binding protein beta)
- CEBPE (CCAAT enhancer binding protein epsilon)
- CSF2 (colony stimulating factor 2)
- CSF3 (colony stimulating factor 3)
- EDNRB (endothelin receptor type B)
- EFNB2 (ephrin B2)
- EPHB2 (EPH receptor B2)
- GATA1 (GATA binding protein 1)
- GBP5 (guanylate binding protein 5)
- GHSR (growth hormone secretagogue receptor)
- HADHB (hydroxyacyl-CoA dehydrogenase trifunctional multienzyme complex subunit beta)
- HAVCR2 (hepatitis A virus cellular receptor 2)
- HDAC5 (histone deacetylase 5)
- HMGCS2 (3-hydroxy-3-methylglutaryl-CoA synthase 2)
- HSP90AA1 (heat shock protein 90 alpha family class A member 1)
- IL24 (interleukin 24)
- IRAK1 (interleukin 1 receptor associated kinase 1)
- KMO (kynurenine 3-monooxygenase)
- LCN2 (lipocalin 2)
- MALT1 (MALT1 paracaspase)
- MAP2K3 (mitogen-activated protein kinase kinase 3)
- MIR224 (microRNA 224)
- MIR342 (microRNA 342)
- MIR433 (microRNA 433)
- NFKBIZ (NFKB inhibitor zeta)
- NR1H4 (nuclear receptor subfamily 1 group H member 4)
- OPRK1 (opioid receptor kappa 1)
- PLSCR3 (phospholipid scramblase 3)
- PLSCR4 (phospholipid scramblase 4)
- PPARD (peroxisome proliferator activated receptor delta)
- PRPF8 (pre-mRNA processing factor 8)
- RARA (retinoic acid receptor alpha)
- SLC7A5 (solute carrier family 7 member 5)
- TBXA2R (thromboxane A2 receptor)
- TLR9 (toll like receptor 9)
- TNFRSF1A (TNF receptor superfamily member 1A)
- TSPO (translocator protein)

Genes annotated directly: involved in, IBA (18):
CCL27, CCL28, CXCL13, CXCL5, CXCL9, IL1A, IL1B, IL36A, IL36B, IL36G, IL36RN, IL37, IL38, NFKBIB, PF4, PF4V1, PPBP, TNIP1

Genes annotated directly: involved in, ISS (7):
CCL2, GBP2, GBP3, GIT1, GSTP1, MEF2C, PDE4B

Genes annotated directly: involved in, ISS; IEA (7):
- CDC73 (cell division cycle 73)
- CTR9 (CTR9 component of Paf1/RNA polymerase II complex)
- PABPN1 (poly(A) binding protein nuclear 1)
- PAF1 (PAF1 component of Paf1/RNA polymerase II complex)
- PDCD4 (programmed cell death 4)
- SBNO2 (strawberry notch homolog 2)
- STAP1 (signal transducing adaptor family member 1)

Complexes and other annotated entities (7):
- Soluble tumor necrosis factor complex: involved in, IDA PMID:10845916
- Hsa-Mir-342_pre stem-loop: involved in, IEA
- Transmembrane tumor necrosis factor complex: involved in, IDA PMID:10845916
- hsa-miR-146b-5p: involved in, IDA PMID:16885212
- Interleukin-18 receptor-ligand complex: involved in, NAS PMID:37993714
- Hsa-Mir-433_pre stem-loop: involved in, IEA
- Hsa-Mir-224_pre stem-loop: involved in, IEA

Further genes annotated to more specific terms (19):
CD6 GSK3A GSK3B HCK IRAK2 IRAK3 IRAK4 JAK2 LYN MTDH PLCG2 PRKCE PTAFR PTPN22 SCARB1 SPI1 TLR1 TLR2 TLR6

Identifier: GO:0071222
Synonyms: cellular response to LPS
Parent terms: is a response to lipopolysaccharide; is a cellular response to molecule of bacterial origin; is a cellular response to lipid; is a cellular response to oxygen-containing compound
Child terms with annotated genes: lipopolysaccharide-mediated signaling pathway (33); tolerance induction to lipopolysaccharide (2)
